Transcription factor: ZNF22 (zinc finger protein 22)
Species: Homo sapiens
Database: ChEA3 tissue library, breast
Content: genes co-expressed with the factor in samples of this tissue

Co-expressed genes (300):
PCGF5, CDC14B, PCNP, ARHGAP18, RGS10, DCK, ESAM, GPSM3, PIP4K2A, DIMT1, RP13-512J5.1, KCTD20, ITGA2B, HSD17B11, FRMD3, ZNF271P, MPP1, PRTFDC1, CCDC82, NEXN, EIF1B, GNG11, TBPL1, ZNF438, TMEM140,
MAPRE2, BIN2, AC093616.4, CGRRF1, PIP4P2, CPNE5, GUCY1B1, RUFY1, KIF2A, SUSD1, ILK, PRIMPOL, GMPR, MSANTD3, RPA1, RGS18, TUBB1, NFE2, TSC22D1, NT5C3A, ACRBP, TMEM71, CATSPER1, ICAM2, RAB8B,
TAL1, CAVIN2, SNAP23, SCLT1, MAP3K7CL, LIMS1, P2RY12, TNFSF4, ABCC4, RP11-142C4.5, XK, TBXAS1, SEPTIN7, OR2B6, F13A1, NRGN, AL078584.1, MAX, RSU1, KIF28P, GATA1, MYCT1, MCTP1, MPIG6B, RP3-370M22.8,
NCOA4, SELP, ATE1, FGFR1OP2, RAB37, CARD16, CMTM5, RNF138, TM6SF1, CLEC1B, LY6G6F, TREML1, AC011043.1, NDUFAF4, LGALSL, CNST, PTCRA, RP11-1180F24.1, GFI1B, SCFD2, TTC33, LSMEM1, SKAP2, CXCR2P1, MTRF1L,
ALOX12, CRBN, SH3BGRL2, DAPP1, P2RX1, TEC, GRAP2, MBNL1, EFHC2, BEX3, XPNPEP1, DCLRE1A, CCT6A2P, OR2B2, ASS1P1, DAB2, ENKUR, PF4, LYPLAL1, HTATSF1P2, ITGB3, AC007906.1, RAB8A, MICU1, H2AC6,
NPPA, CCDC175, OST4, MIER1, MLH3, BNIP3L, CCDC28A, ANKRD55, TLK1, MEIS1, HEMGN, PGRMC1, PPBPP2, KIAA1586, PPBP, BEND2, PAIP2, ZCCHC17, AP1S2, CFAP161, PTP4A2P2, RCHY1, SUCNR1, SAXO6, LY6G6D,
ISCA1, SSX2IP, DDX11L10, ERLN, PDE6H, RRM2P3, SH2D1B, TZMP1, XXBAC-BPG32J3.20, NAT8B, PTGS1, SVIP, CASP3, SPX, NAP1L1, FAM81B, ANKRD28, SLFN14, MARCHF2, GGTA1P, C12orf75, DNM3, MSANTD3-TMEFF1, MOB1B, AKAP19,
TRIM40, IL7, DDX11L9, AC006116.27, LEPROT, DAMA-236L13.19, RP11-578F21.9, BBOF1, GP1BA, NDUFA6, MORC1, SMIM5, TRPC2, GAS2, ANKDD1B, MMRN1, BANK1, GLYATL1P1, H3C10, PDGFC, GP6, GNG8, PIP5K1B, STX7, BLOC1S5,
UBE2E3, MTRNR2L7, RAB4A, TSPAN2, RAP1B, SMOX, MAP4K5, CTD-3214H19.16, TRIM58, DPYD, B2M, ADGRE1, NINJ2, GLYATL1P2, ZMYND12, HBQ1, RP11-632K20.7, PXT1, AGBL5, ARHGDIB, ARMC3, LIPC, CTD-3092A11.1, RIOK3, COMMD7,
ACCSL, MMD, SLC9A9, MCEMP1, SRSF8, STARD3NL, PTGES3L-AARSD1, RAB33A, SVBP, SNCA, CCT6A3P, WHAMMP2, C11orf58, ST3GAL3, H1-6, VN1R110P, MTMR2, RHOBTB1, ZBED11, PF4V1, GP9, TSPAN33, TP53TG3D, MPL, HGD,
SPANXN4, CORO1C, LOC100421166, RP11-632K20.2, PKHD1L1, NXT2, ZFAND1, MYZAP, RP11-798K23.5, NT5M, PPP1R2P1, PDZK1IP1, CETN4P, CEP20, EVI2A, PRR29, SCGB1C1, C6orf62, NAPB, ATG4C, E2F6P4, NCBP2L, MFSD2B, USP1, TRBV5-4,
RP11-142C4.4, VCL, DNAJB6, DDX11L2, SCGB1C2, LY6G6E, GNAZ, CMTM2, MNDA, NIPSNAP3B, FERMT3, HACD4, C18orf54, RMC1, TLR5, PELI2, MKKS, WIPF1, SH3BGRL3, ARL6IP5, AQP10, CABP5, DAD1, PDE5A, MFAP3L
